NON RARE IN EUROPE: Non rare obesity ORPHA:521399
Homo sapiens, Enrichr library Orphanet Augmented 2021

Set type: genes associated with a disease
Resource: http://www.orphadata.org/

Genes (101):
ABCC8 ACBD7 ADGRV1 AMER2 AMER3 ANKS1B AP3B2 ARFGEF3 ATCAY BSN CA10 CABP1 CACNA1A CACNA1B CACNG2 CAMK2B CDH22 CDH8 CELF4 CELF5 CHD5 CNTN2 CNTNAP2 CNTNAP5 CPLX2
CYP46A1 DDX25 DGCR5 DGKB DISP2 DPP6 EFR3B ELAVL3 EPHA10 ERC2 FAM135B FAXC FRRS1L FUT9 GABRA1 GABRB3 GABRG2 GAD2 GLRA3 GPR137C GPR37L1 GRIA2 GRIN1 GRIN2B GRM3
GRM4 GSTO2 HS6ST3 HTR5A KCNC1 KCNC2 KCNJ6 KCNJ9 KCNQ2 KIF3A KSR2 LRRTM4 MAPT MCF2L2 MMD2 MOBP MYT1 NTRK3 PEX5L PPP2R2C RAB3IP RBFOX3 RIMKLA RIMS2 RNFT2
SCG3 SCN3B SGSM1 SLC12A5 SLC24A2 SLC6A17 SLC7A14 SLCO1A2 SRCIN1 SRGAP3 SRRM4 ST8SIA3 STMN4 STXBP5L SVOP SYT16 TBR1 TCEAL6 TNR UNC13A UNC79 UNC80 VSTM2A XKR4 ZDHHC22
ZNF483
